Organism: Caenorhabditis elegans
Source: WormEnrichr library GO Biological Process AutoRIF Predicted zscore
Set type: genes predicted for the term from their co-expression with genes already linked to it

Genes (200):
aat-5, abts-3, aex-3, aex-6, aexr-3, amt-3, apt-9, arcp-1, arrd-17, avr-14, bug-1, C03H5.6, C26D10.6, C29H12.6, cab-1, cah-6, cal-4, camt-1, ccb-1, cdka-1, ceh-18, cest-19, cha-1, ckr-2, clh-2,
clip-1, cmk-1, cpna-5, daf-37, daf-5, dgk-1, dgk-5, DH11.5, dlk-1, dmsr-1, dmsr-8, dop-1, dop-2, dop-5, dyc-1, dyn-1, eat-4, egl-21, egl-8, exp-2, F07H5.4, F10E7.9, F20D6.8, F21D12.3, F28E10.1,
F32B5.7, F54E4.3, F54G2.1, F57C7.4, flp-1, flp-15, flp-18, flp-9, frm-3, frm-8, gar-1, gar-2, gar-3, gbb-1, gbb-2, glb-24, glb-25, glc-3, glr-5, gpa-3, gpa-7, gpcp-1, H01G02.3, H10E21.5, hif-1,
hlh-30, ida-1, ilcr-1, inx-1, jip-1, jnk-1, jph-1, K02F2.5, K05F1.6, kcc-2, kcnl-1, kcnl-3, kin-1, kin-2, kin-29, klp-4, klu-1, kvs-3, lec-3, lev-10, lgc-39, lgc-56, lim-9, lite-1, madd-4,
marc-5, mec-1, mfsd-6, mgl-3, mpz-1, nanp-1, nca-2, ncs-2, ncx-4, nep-11, nep-21, nep-26, nfki-1, nhr-1, nhr-40, nlp-1, nlp-13, nlp-14, nlp-18, nlp-8, nlp-99, npr-2, nrsn-1, nrx-1, nssp-60,
nssp-70, pde-1, pde-3, pde-4, pdf-1, pdfr-1, pghm-1, pitp-1, plc-1, pll-1, prhg-1, ptl-1, qui-1, rab-3, rbf-1, rga-6, rgs-6, rhgf-1, rpy-1, sad-1, saeg-1, sbt-1, scd-2, seb-3, sem-4,
shk-1, shl-1, sipa-1, slo-2, snt-1, snt-4, sol-1, srsy-2, sue-1, sul-2, syd-1, T06F4.1, T12A7.2, T13H5.1, T28D6.4, T28D6.5, tag-180, tbc-16, tmc-1, tom-1, tpa-1, trk-1, trp-2, twk-17, tyra-3,
unc-1, unc-10, unc-103, unc-104, unc-13, unc-14, unc-17, unc-18, unc-2, unc-25, unc-36, unc-41, unc-43, unc-58, unc-7, unc-77, unc-79, unc-80, unc-9, VM106R.1, W05H12.1, Y9C2UA.1, ZC443.4, ZC581.9, ZK265.7

Gene set: cellular response to carbon dioxide (GO:0071244)
